Organism: Danio rerio
Source: Alliance of Genome Resources disease annotations
Evidence codes: IEA electronic annotation

Associated genes (1):
- trpc3 (transient receptor potential cation channel, subfamily C, member 3): implicated via orthology, IEA based on TRPC3 (Hsa)

Disease: cerebellar ataxia type 41
An autosomal dominant cerebellar ataxia that has material basis in heterozygous mutation in the TRPC3 gene on chromosome 4q27.
Identifier: DOID:0111744
Synonyms: SCA41; spinocerebellar ataxia 41; SPINOCEREBELLAR ATAXIA TYPE 41; TRPC3-RELATED CONDITION
Parent terms: is a autosomal dominant cerebellar ataxia
